# bacterial infectious disease

Organism: Rattus norvegicus
Source: Alliance of Genome Resources disease annotations
Further genes annotated only to more specific terms: 317
Evidence codes: IDA direct assay; IEA electronic annotation; IEP expression pattern; IMP mutant phenotype

A disease by infectious agent that results in infection, has material basis in Bacteria.

Associated genes (229):
- Ccnd2: marker via orthology, IEA based on CCND2 (Hsa)
- Gch1: marker, IEP PMID:14647062; IEP PMID:16845913; IEP PMID:9388472
- Mapk14: marker, IEP PMID:21641970 | implicated, IDA PMID:24312512
- Amer1: implicated via orthology, IEA based on AMER1 (Hsa)
- Abcb1b (ATP-binding cassette, sub-family B member 1B): implicated via orthology, IEA based on ABCB1 (Hsa) | marker, IEP PMID:9828229
- Slc7a5: marker, IEP PMID:26337286
- Cebpb: marker, IEP PMID:15192048
- Ptger1: marker, IEP PMID:26910812
- Adra2a: marker, IEP PMID:20302880
- Pck2: marker, IEP PMID:19268478
- Gfer: marker, IEP PMID:23073658
- Mif: marker, IEP PMID:16601957
- Slc11a1: implicated via orthology, IEA based on SLC11A1 (Hsa)
- Ass1 (argininosuccinate synthase 1): marker, IEP PMID:10652239
- Nr3c1: implicated, IDA PMID:15640646
- Ep300: marker, IEP PMID:23936185
- Ptpn11: implicated via orthology, IEA based on PTPN11 (Hsa)
- Casp9: marker, IEP PMID:23214195
- RT1-Db1: implicated via orthology, IEA based on HLA-DRB1 (Hsa)
- Xrn1: implicated via orthology, IEA based on XRN1 (Hsa)
- Aicda: marker via orthology, IEA based on AICDA (Hsa)
- Aldoa: marker, IEP PMID:16930621
- Drd1: implicated via orthology, IEA based on dop-1 (Cel)
- Tlr2: marker via orthology, IEA based on TLR2 (Hsa) | implicated, IDA PMID:22172266
- Cdhr3: implicated via orthology, IEA based on CDHR3 (Hsa)
- Socs3: marker, IEP PMID:12217886; IEP PMID:17405912
- Fcgr2al1: implicated via orthology, IEA based on FCGR2A (Hsa)
- Tlr4 (toll-like receptor 4): implicated via orthology, IEA based on TLR4 (Hsa) | implicated, IDA PMID:22172266
- Il6: marker, IEP PMID:10235303; IEP PMID:22227956 | implicated, IDA PMID:19449282; IDA PMID:21396682
- Egf: marker via orthology, IEA based on EGF (Hsa)
- Nod2: implicated via orthology, IEA based on NOD2 (Hsa)
- F3: implicated via orthology, IEA based on F3 (Hsa) | implicated, IDA PMID:21396682
- Il33: marker via orthology, IEA based on IL33 (Hsa)
- Serpinc1: implicated via orthology, IEA based on SERPINC1 (Hsa) | implicated, IDA PMID:20519137; IDA PMID:21396682 | marker, IEP PMID:15995859
- Rela: implicated via orthology, IEA based on Dif (Dme)
- Nfe2l2: marker, IEP PMID:26646455
- Ache (acetylcholinesterase): implicated via orthology, IEA based on ACHE (Hsa)
- Dock8: implicated via orthology, IEA based on DOCK8 (Hsa)
- Cysltr1: marker via orthology, IEA based on CYSLTR1 (Hsa)
- Ccl2: marker, IEP PMID:19060786 | marker via orthology, IEA based on CCL2 (Hsa)
- Pck1: marker, IEP PMID:12217886; IEP PMID:19268478
- Gpt: marker, IEP PMID:25514429
- Slc6a4: implicated via orthology, IEA based on SLC6A4 (Hsa)
- Mapk8: marker via orthology, IEA based on MAPK8 (Hsa) | marker, IEP PMID:12207162
- Manf (mesencephalic astrocyte-derived neurotrophic factor): implicated via orthology, IEA based on manf-1 (Cel)
- Hmgb1 (high mobility group box 1): marker, IEP PMID:18503231
- Cyp2c6: implicated via orthology, IEA based on CYP2C19 (Hsa)
- Pla2g7: marker, IEP PMID:10748027
- Tnf: marker, IEP PMID:12813371; IEP PMID:15242491; IEP PMID:17324147; 2 more | implicated via orthology, IEA based on TNF (Hsa) | implicated, IDA PMID:20519137; IDA PMID:21396682
- Ltf: implicated via orthology, IEA based on LTF (Hsa)
- Rel: implicated via orthology, IEA based on Dif (Dme)
- Itga2b: implicated, IMP PMID:15280099
- Erbb2: marker via orthology, IEA based on ERBB2 (Hsa)
- Igf1: marker, IEP PMID:12217886; IEP PMID:18492809
- Sdc4 (syndecan 4): implicated, IMP PMID:15001228
- Lcn2: marker via orthology, IEA based on LCN2 (Hsa)
- Hspd1: marker, IEP PMID:16675490
- Sparc: marker, IEP PMID:10703670
- Relb: implicated via orthology, IEA based on Dif (Dme)
- Cxcr1: implicated via orthology, IEA based on CXCR1 (Hsa)
- Bcl2: marker, IEP PMID:23940949
- Abo2: implicated via orthology, IEA based on ABO (Hsa)
- Slc38a5: marker, IEP PMID:20036385
- Apoe: implicated via orthology, IEA based on APOE (Hsa)
- Ptx3: implicated via orthology, IEA based on PTX3 (Hsa)
- Il1a (interleukin 1 alpha): marker, IEP PMID:22426124
- Ren: marker, IEP PMID:16512638
- Apob: marker, IEP PMID:16719989
- Slc22a2: implicated, IDA PMID:18313662
- Cd14: marker, IEP PMID:12046090
- Irak3: marker via orthology, IEA based on IRAK3 (Hsa)
- Ccl5: marker, IEP PMID:16215387
- Adipoq (adiponectin, C1Q and collagen domain containing): marker, IEP PMID:23838384
- Myh7: marker, IEP PMID:7874842
- Defb1: implicated via orthology, IEA based on DEFB1 (Hsa)
- Il17a: marker via orthology, IEA based on IL17A (Hsa) | implicated via orthology, IEA based on IL17A (Hsa)
- Ghr (growth hormone receptor): marker, IEP PMID:12217886; IEP PMID:12654216
- Cybb: marker via orthology, IEA based on CYBB (Hsa)
- Il2: marker via orthology, IEA based on IL2 (Hsa)
- Bax: marker, IEP PMID:23940949
- Il21: marker via orthology, IEA based on IL21 (Hsa)
- Lbp: marker via orthology, IEA based on LBP (Hsa) | implicated via orthology, IEA based on LBP (Hsa) | marker, IEP PMID:8418776
- Serping1: implicated via orthology, IEA based on SERPING1 (Hsa)
- Epo: implicated via orthology, IEA based on EPO (Hsa)
- F5: marker, IEP PMID:11092686
- Edn1: marker, IEP PMID:11206318
- Tff2: marker via orthology, IEA based on TFF2 (Hsa)
- Casp1: implicated, IMP PMID:17384935
- Ltb4r: marker via orthology, IEA based on LTB4R (Hsa)
- Nos2: implicated, IDA PMID:20519137 | marker, IEP PMID:16787348
- Adipor2: marker, IEP PMID:23838384
- Serpine1: implicated, IDA PMID:25396762 | marker, IEP PMID:21396682
- Proc: implicated via orthology, IEA based on PROC (Hsa)
- RT1-Db2: implicated via orthology, IEA based on HLA-DRB1 (Hsa)
- Il4: implicated via orthology, IEA based on IL4 (Hsa)
- Abo: implicated via orthology, IEA based on ABO (Hsa)
- Furin: implicated via orthology, IEA based on kpc-1 (Cel)
- Timp3: marker, IEP PMID:17083784
- Abcc2: marker, IEP PMID:16572733
- Stat5b (signal transducer and activator of transcription 5B): implicated, IDA PMID:17327369
- Il27: marker via orthology, IEA based on IL27 (Hsa)
- Cpb2: marker, IEP PMID:17911187
- Acvr1b: marker via orthology, IEA based on ACVR1B (Hsa)
- Egfr: marker via orthology, IEA based on EGFR (Hsa)
- Casp3: marker, IEP PMID:23940949
- Il1b (interleukin 1 beta): implicated via orthology, IEA based on IL1B (Hsa) | marker, IEP PMID:17201737
- Atm: marker via orthology, IEA based on ATM (Hsa)
- Foxp3 (forkhead box P3): marker, IEP PMID:19998507
- Abo3: implicated via orthology, IEA based on ABO (Hsa)
- Tbxas1: implicated, IDA PMID:15647606
- Birc3: implicated via orthology, IEA based on BIRC3 (Hsa)
- Mx2 (MX dynamin like GTPase 2): marker via orthology, IEA based on MX1 (Hsa)
- Cyp2c24 (cytochrome P450, family 2, subfamily c, polypeptide 24): implicated via orthology, IEA based on CYP2C19 (Hsa)
- Igfbp5: marker, IEP PMID:12217886
- Cd40: marker via orthology, IEA based on CD40 (Hsa)
- Gstp1: implicated via orthology, IEA based on GSTP1 (Hsa)
- Il1rn: marker via orthology, IEA based on IL1RN (Hsa) | marker, IEP PMID:1385928
- Vcam1 (vascular cell adhesion molecule 1): marker, IEP PMID:20061033
- Ccl12: marker via orthology, IEA based on CCL2 (Hsa)
- Gclc: implicated via orthology, IEA based on GCLC (Hsa)
- Tbxa2r (thromboxane A2 receptor): implicated, IDA PMID:15647606; IMP PMID:2580129
- Slc9a3: implicated via orthology, IEA based on SLC9A3 (Hsa)
- Igfals: marker, IEP PMID:12217886
- Thbd: implicated via orthology, IEA based on THBD (Hsa) | marker, IEP PMID:12611420
- Cdnf: implicated via orthology, IEA based on manf-1 (Cel)
- Mmp3: marker, IEP PMID:17083784
- Mt3: marker, IEP PMID:12135776
- Csf3 (colony stimulating factor 3): implicated via orthology, IEA based on CSF3 (Hsa) | marker, IEP PMID:9835289
- Hamp: marker via orthology, IEA based on HAMP (Hsa)
- Npy: implicated, IDA PMID:15342191
- Ptafr: implicated, IMP PMID:2178565
- Pcsk5: implicated via orthology, IEA based on kpc-1 (Cel)
- Fga: implicated, IDA PMID:19295478
- F12: marker, IEP PMID:11092686
- Slc38a3: marker, IEP PMID:20036385
- Mthfr: implicated via orthology, IEA based on MTHFR (Hsa)
- Il10 (interleukin 10): implicated, IDA PMID:23993644 | marker, IEP PMID:19302852 | marker via orthology, IEA based on IL10 (Hsa)
- Pparg: marker, IEP PMID:21641970
- Slc18a3: marker, IEP PMID:17306796
- Mx1: marker via orthology, IEA based on MX1 (Hsa)
- Ace: marker, IEP PMID:3028670 | implicated via orthology, IEA based on ACE (Hsa)
- Ptger2 (prostaglandin E receptor 2): marker, IEP PMID:26910812
- Tusc3: implicated via orthology, IEA based on ZK686.3 (Cel)
- Asl: marker, IEP PMID:10652239
- F2: marker via orthology, IEA based on F2 (Hsa) | marker, IEP PMID:22227956 | implicated, IDA PMID:20519137; IDA PMID:21396682; IDA PMID:25396762
- Il24: marker via orthology, IEA based on IL24 (Hsa)
- Mir222: marker via orthology, IEA based on MIR222 (Hsa)
- RT1-Ba: implicated via orthology, IEA based on HLA-DQA1 (Hsa)
- Vwf: marker, IEP PMID:2650559
- Slc35a2: implicated via orthology, IEA based on srf-3 (Cel)
- Abcb11: marker, IEP PMID:9828229
- Slc22a1: implicated, IDA PMID:18313662
- Gsr (glutathione-disulfide reductase): marker, IEP PMID:25469663
- Cish: implicated via orthology, IEA based on CISH (Hsa)
- Hmox1: marker via orthology, IEA based on HMOX1 (Hsa) | marker, IEP PMID:21396999
- Pten: marker via orthology, IEA based on PTEN (Hsa)
- Mt2: marker, IEP PMID:22100509
- Slc6a14: implicated via orthology, IEA based on SLC6A14 (Hsa)
- Mc4r: marker, IEP PMID:21343543
- Cyp2c66: implicated via orthology, IEA based on CYP2C19 (Hsa)
- Lpcat1: marker, IEP PMID:39922328
- Igfbp1: marker, IEP PMID:12217886
- Itgb3: implicated, IMP PMID:15280099
- Trem1: marker via orthology, IEA based on TREM1 (Hsa)
- Agtr2: marker, IEP PMID:16725227
- Sftpb: implicated via orthology, IEA based on SFTPB (Hsa)
- Hsf1: implicated, IDA PMID:25571843
- Ptger4: marker, IEP PMID:11058222
- Fcgr2a: implicated via orthology, IEA based on FCGR2A (Hsa)
- Slpi: marker, IEP PMID:25466948
- Fgf2: implicated via orthology, IEA based on FGF2 (Hsa)
- RT1-B: implicated via orthology, IEA based on HLA-DQB1 (Hsa)
- Mbl2: implicated via orthology, IEA based on MBL2 (Hsa) | marker via orthology, IEA based on MBL2 (Hsa)
- Adamts1: marker, IEP PMID:23025351
- Fas: marker, IEP PMID:20428798
- Cx3cl1: marker, IEP PMID:19282612
- Tirap: implicated via orthology, IEA based on TIRAP (Hsa)
- Fut2: implicated via orthology, IEA based on FUT2 (Hsa)
- F8: marker, IEP PMID:11092686
- Atf2: marker, IEP PMID:21641970 | implicated, IDA PMID:24312512
- RT1-Bb: implicated via orthology, IEA based on HLA-DQB1 (Hsa)
- C3: marker, IEP PMID:11349015
- Fgf7: implicated via orthology, IEA based on FGF7 (Hsa)
- Mme: implicated, IMP PMID:11078421
- Ptgs2 (prostaglandin-endoperoxide synthase 2): marker, IEP PMID:21641970; IEP PMID:26910812
- Cs: marker, IEP PMID:25674200
- Plaur: marker via orthology, IEA based on PLAUR (Hsa)
- Ptger3: marker, IEP PMID:26910812
- Cftr: implicated via orthology, IEA based on CFTR (Hsa)
- Cd1d1: marker via orthology, IEA based on CD1D (Hsa)
- Il13: implicated via orthology, IEA based on IL13 (Hsa)
- Magt1: implicated via orthology, IEA based on ZK686.3 (Cel)
- Cyp2c55: implicated via orthology, IEA based on CYP2C19 (Hsa)
- Plat: implicated via orthology, IEA based on PLAT (Hsa)
- Igfbp3: marker, IEP PMID:18492809
- C5ar1: marker, IEP PMID:9272704
- Akt1: marker, IEP PMID:22824368
- Gab1: implicated via orthology, IEA based on GAB1 (Hsa)
- Abcc8: marker, IEP PMID:17285300
- Nos3: marker, IEP PMID:10462376
- Mir155: marker via orthology, IEA based on MIR155 (Hsa)
- Serpinf1: marker via orthology, IEA based on SERPINF1 (Hsa)
- Ltc4s: marker, IEP PMID:15619010
- Pcsk2 (proprotein convertase subtilisin/kexin type 2): marker, IEP PMID:16337011
- Pcsk4: implicated via orthology, IEA based on kpc-1 (Cel)
- Ptgis: implicated, IMP PMID:11076704
- Apoa1: implicated, IDA PMID:23227448 | implicated via orthology, IEA based on APOA1 (Hsa)
- Pf4: marker, IEP PMID:20601223
- Abcb1a (ATP binding cassette subfamily B member 1A): implicated via orthology, IEA based on ABCB1 (Hsa) | marker, IEP PMID:26977098
- Muc6: marker via orthology, IEA based on MUC6 (Hsa)
- Duox2: marker via orthology, IEA based on DUOX2 (Hsa)
- Hmgcr: implicated via orthology, IEA based on HMGCR (Hsa)
- Ccl17: marker via orthology, IEA based on CCL17 (Hsa)
- Crp: marker, IEP PMID:19561148 | marker via orthology, IEA based on CRP (Hsa)
- Cbs: marker, IEP PMID:16100527
- F7: marker, IEP PMID:11092686
- Slc26a9: implicated via orthology, IEA based on SLC26A9 (Hsa)
- Ifng: marker, IEP PMID:9195172
- Pdcd1: marker via orthology, IEA based on PDCD1 (Hsa)
- Tfpi: implicated via orthology, IEA based on TFPI (Hsa)
- Pcsk6: implicated via orthology, IEA based on kpc-1 (Cel)
- Pcsk1: marker, IEP PMID:16337011
- Cfh: implicated via orthology, IEA based on CFH (Hsa)
- Myh6: marker, IEP PMID:7874842
- Actc1 (actin, alpha, cardiac muscle 1): marker, IEP PMID:11680626
- Bche: implicated via orthology, IEA based on BCHE (Hsa)
- Muc2: marker, IEP PMID:19099858
- Ifngr1: implicated via orthology, IEA based on IFNGR1 (Hsa)
- Icam1: marker, IEP PMID:19776691

Identifier: DOID:104
Synonyms: bacterial infection; bacterial infections
Parent terms: is a Bacterial Infections and Mycoses
Child terms with annotated genes: bacterial sepsis (2); primary bacterial infectious disease (196); commensal bacterial infectious disease (63); opportunistic bacterial infectious disease (9); infective endocarditis (1); urinary tract infection (12); pelvic inflammatory disease (9); osteomyelitis (10); dental caries (7); bacterial vaginosis (1); bacterial gastritis (4); periodontitis (82); rheumatic myocarditis (4); Spirochaetales Infections (17); Central Nervous System Bacterial Infections (35); Gram-Positive Bacterial Infections (190); Bacterial Skin Diseases (10); Sexually Transmitted Diseases (148); Bacterial Eye Infections (15); Bacterial Lung Diseases (41); Gram-Negative Bacterial Infections (74)
